Organism: Gallus gallus
Source: Gene Ontology annotations
Aspect: biological process
Evidence codes: IEA electronic annotation

Genes annotated directly: involved in, IEA (4):
CBLN1, OPHN1, GRID2, PROX1

GO term: cerebellar granule cell differentiation
The process in which neuroblasts acquire specialized structural and/or functional features that characterize the mature cerebellar granule cell. Differentiation includes the processes involved in commitment of a neuroblast to a granule cell fate. A granule cell is a glutamatergic interneuron found in the cerebellar cortex.
Identifier: GO:0021707
Parent terms: is a cell differentiation in hindbrain; is a central nervous system neuron differentiation; is a glutamatergic neuron differentiation; part of cerebellar granular layer formation
